decreased peptidase activity
Schizosaccharomyces pombe, PomBase single-locus phenotype annotations

A molecular function phenotype in which the observed rate of a peptidase activity is decreased.

Identifier: FYPO:0000668
Synonyms: decreased protease activity; reduced peptidase activity
Parent terms: is a decreased catalytic activity; is a abnormal peptidase activity

Genes whose perturbation gives this phenotype (11):
- isp6 (vacuolar serine protease Isp6): isp6delta (deletion, Enzyme assay data) PMID:16802154; isp6delta (deletion, gel electrophoresis) PMID:16491466
- mts4 (proteasome regulatory particle base subunit RPN1): ptp1-1 (amino_acid_mutation, Not assayed or wild type, Enzyme assay data) PMID:41068765
- psp3 (serine protease Psp3): psp3delta (deletion, gel electrophoresis) PMID:16491466
- oma1 (metallopeptidase Oma1): oma1delta (deletion, gel electrophoresis) PMID:16491466
- sxa2 (serine carboxypeptidase Sxa2): sxa2delta (deletion, gel electrophoresis) PMID:16491466; sxa2+ (wild_type, Knockdown, Chromatography) PMID:10792724
- atg4 (Atg8 deconjugator Atg4): atg4delta (deletion, Enzyme assay data) PMID:16802154; atg4delta (deletion, gel electrophoresis) PMID:16491466
- pgp1 (metallopeptidase Pgp1): pgp1delta (deletion, Enzyme assay data) PMID:16802154; pgp1delta (deletion, gel electrophoresis) PMID:16491466
- krp1 (kexin): krp1-R82A,R102A (amino_acid_mutation, Not assayed or wild type, gel electrophoresis) PMID:9418887; krp1-R102A (amino_acid_mutation, Not assayed or wild type, gel electrophoresis) PMID:9418887; krp1-K81I,R82A,R102A (amino_acid_mutation, Not assayed or wild type, gel electrophoresis) PMID:9418887
- fra1 (Fe-responsive transcriptional regulator): fra1delta (deletion, gel electrophoresis) PMID:16491466
- erm2 (aminopeptidase): erm2delta (deletion, gel electrophoresis) PMID:16491466
- ape4 (aspartyl metalloaminopeptidase Ape4): ape4delta (deletion, Enzyme assay data) PMID:16802154
